Disease: ulnar-mammary syndrome
Species: Caenorhabditis elegans
Database: Alliance of Genome Resources disease annotations
Description: A syndrome that is characterized by posterior limb deficiencies or duplications, apocrine/mammary gland hypoplasia and, or dysfunction, abnormal dentition, delayed puberty in males, and genital anomalies and that has material basis in heterozygous mutation in the TBX3 gene.
Identifier: DOID:0060614
Synonyms: Pallister ulnar-mammary syndrome; Schinzel syndrome; ulnar-mammary syndrome of Pallister; UMS
Parent terms: is a autosomal dominant disease; is a syndrome; is a breast disease; is a Multiple Abnormalities
Evidence codes: IEA electronic annotation

Associated genes (1):
- tbx-2 (T-box protein 2): implicated via orthology, IEA based on TBX3 (Hsa), Tbx3 (Mmu)
